OVK18
Homo sapiens, Enrichr library DepMap WG CRISPR Screens Sanger CellLines 2019

Set type: genes whose CRISPR knockout reduces the fitness of a cancer cell line
Resource: https://depmap.org/

Genes (424):
DNAJC9, NDUFAF8, NT5DC1, UQCRC2, COQ4, RTRAF, GATB, BOLA3, TUFM, GTF3C4, UQCR10, SCO2, PPM1D, NACA, NDUFA8, PTMA, QRSL1, MRPS23, LOC729020, PIK3R4, WDR73, ATP5PB, TOE1, POLR1E, GPX4,
BRD8, MRPL38, STIL, VCF2, TYMS, TRIP13, MRPL55, PGS1, MTIF2, SDHB, MCL1, SINHCAF, LRPPRC, COG3, NOP9, ELP2, MRPS11, COG1, PRB4, SYT15, NDUFS8, MRPS28, MRPS6, PDSS1, MCMBP,
HSD17B12, TRUB2, FNTB, NAMPT, GOT2, HUWE1, MRPL44, PPIE, PIK3C3, CRIPTO, MTAP, ATP5F1B, MRPL18, ADH5, MARS2, PRR23D1, MYL12A, MRPS2, NDUFB4, COQ3, NDUFAF6, POT1, GART, GCSH, TFB1M,
UMPS, LARS2, ZNF217, AIMP2, RGPD1, CPOX, CDK4, XRCC2, DPY30, NUDCD3, RFC1, HIRA, TTC4, MRPS26, CYC1, AHCY, MUC20, DIS3, TFB2M, DDX55, RING1, SLC25A26, TYRO3, TTF2, SNAP23,
CIRSR, POLG, ERAL1, COQ2, CDIN1, WDR55, DDX1, COA5, AP1S2, ORC5, YARS2, DLST, KRTAP4-8, MRPL33, SDHAF2, RCN1, PM20D1, RMND1, NDUFB1, SNRPC, ANLN, UROS, MRPL46, TCP10L2, TMEM242,
VPS37A, COX15, IFNL2, ATF4, GLRX5, ATP1B3, HDAC1, GFM1, NDUFB2, COG4, MVD, BRI3, NAA25, CMTR1, RPS19BP1, RAD9A, DLD, LCE1C, RNF168, PA2G4, FDXR, PARS2, GEMIN2, USP7, TAF13,
IDI1, INO80B, NDUFA5, NDUFB7, GTPBP8, SRPRB, NDUFA6, H2AB1, NDUFA1, ISCA2, FECH, COG8, EEF1G, METTL17, KRTAP9-6, MAD2L1BP, GET3, RNF146, MRPL53, COX5A, MRPL11, UBE2N, DDX11, F8A3, RPL22L1,
NBAS, POLR1G, CDK12, SPATA31A3, DEFB4B, TIMCC, FPGS, DHPS, DSCC1, ARMC5, HCN2, GNB1L, TPTE, CTAG1B, SMS, IL9R, MIX23, ALG10B, RAB1A, MRPL17, NDUFS2, TAF2, MRPS25, RTCB, MRPL50,
HIGD2A, MRPS34, UROD, SSBP1, TRIM37, XRCC3, NDUFA13, ISCA1, HSCB, NME6, MRPS33, COX6B1, ZNF479, NSMCE3, PPP1R14B, WARS2, ITPK1, CAD, CDIPT, PYURF, CXCL2, DDX28, GET4, NDUFAB1, BTF3,
MICOS10, TIMM17A, ORC2, AK4, C9orf78, TPI1, TIMMDC1, KRAS, TRPM7, XPR1, ARFRP1, TVP23C-CDRT4, MRE11, CIT, NDUFA3, ACLY, TXNRD1, NDUFV1, MTRF1L, CENATAC, SLIRP, MRPL57, MRPL10, RMI1, IPO5,
MRPS30, KRT81, BTAF1, MED29, RABL2B, IFNA21, MRPS27, CTPS1, MRPL39, MRPS18C, SCGB1C1, NSMCE2, COX5B, MRPS24, CXXC1, BCS1L, MTHFD1, PRPF39, MRPL41, ACTR1A, RPN2, TMEM258, DNAJC11, NDUFS7, YPEL5,
RFK, H2AZ1, TRNAU1AP, TWNK, NELFA, VPS16, GTF3C3, MRPL28, NOTCH2NLA, TRIM49, ZNHIT3, SLC34A2, CYCS, OGDH, YWHAZ, BAK1, DMAC1, MRPL32, SOD2, RNF8, TEFM, DMAC2, SSX3, TAF6L, PDS5A,
VPS29, MTFMT, NDUFS1, UQCRH, MTG1, PIGY, BRD2, MAP1LC3B, NUBPL, ARL4A, SLC25A38, NDUFA11, MRPL22, PELO, RTEL1, KRABD4, MRPL37, LIMS4, TRERF1, SLC25A5, RBM18, MDM4, USP8, ECSIT, NDUFA9,
MRPL14, PUM3, NUMA1, DDX3X, DHODH, IBA57, FARS2, MRPS5, KIF14, IDH3A, WBP1, NUTM2F, GAR1, COX4I1, MT1HL1, MTPAP, KIDINS220, USP36, AIFM1, FXN, COXFA4, MRPS35, ATP5PF, BTBD7, TLK2,
EXTL3, DNAJB6, CDCA5, NDRG3, OSBP, DNMT1, COX6C, MRPL20, GADD45GIP1, CEND1, ING3, SDHD, NSUN4, EIF4G1, DNAJC13, RAB1B, RTN4IP1, TIMM22, AGAP6, NDUFS3, MRPL19, WRN, TELO2, FANCM, LIG1,
PDE12, RPL26L1, PRAC1, RNF4, NGRN, ELP6, MTG2, NDOR1, ZNHIT1, UQCRB, COX7C, MRPL3, UBE2S, ATP5PO, ACR, ACIN1, MRPS18A, HSPD1, MRPL43, DCLRE1B, NABP2, COX20, TFAM, LIAS, NDUFC2,
VPS35, IGLON5, MIS18BP1, VMA22, EED, POLRMT, LAGE3, NDUFA10, UQCRC1, NDUFS5, PGK1, TMX2, ATP5MGL, MRPL45, UQCRQ, TRAIP, DNM1L, SUZ12, VCX2, LCE2B, MRPS22, MRPL16, KNTC1, GTF3C5
